Pathway: dolichol and dolichyl phosphate biosynthesis
Species: Homo sapiens
Database: Biocyc, Enrichment Map gene sets
Identifier: PWY-6129

Genes (5):
- DHDDS (dehydrodolichyl diphosphate synthase subunit)
- DHRSX (dehydrogenase/reductase X-linked)
- DOLK (dolichol kinase)
- NUS1 (NUS1 dehydrodolichyl diphosphate synthase subunit)
- SRD5A3 (steroid 5 alpha-reductase 3)
